Gene set: lymph node
Species: Homo sapiens
Database: Harmonizome dataset TISSUES Experimental Tissue Protein Expression Evidence Scores
Description: Any of the rounded masses of lymphoid tissue that are surrounded by a capsule of connective tissue, are distributed along the lymphatic vessels, and contain numerous lymphocytes which filter the flow of lymph. (BRENDA Tissue and Enzyme Source Ontology, BTO_0000784)
Set type: tissue
Association: protein-tissue associations by integrating evidence from experimental studies
Measurement: association by data aggregation

Genes (481):
RPS6, TOMM20, NPM1, ACTB, TMSB4X, EEF1A1, RPL11, FUS, CLU, RPL30, CD74, RPS11, NUCLEOLIN, MT-ATP8, TPT1, LCP1, B2M, CCL21, RPLP1, RPLP2, FUCA1, LUC7L3, CHAMP1, ACTG1, RPS15A,
IFITM1, SMAP2, RPLP0, MATR3, SRP14, SLC25A3, PPP1R8, ISG20, TMEM176B, GCDH, NUP210L, RAMAC, ARHGEF1, COX4I1, ATP6V0E1, MBNL1, SRSF5, SRSF7, SRSF1, SRSF2, AKAP1, ARHGDIB, UCP2, RPL36A, LAPTM5,
CFL1, RPL41, FMNL1, SEPTIN9, SEPTIN2, SARAF, FNBP1, TNFRSF13C, CD5, CD6, LDHA, LDHB, CYBC1, TCL1A, CAP1, PFDN5, HMGN2, HMGN1, IGHM, MDM2, CR2, CD63, CD68, C1QB, EVL,
S100A6, TPM3, KIF23, RPS3A, DBNL, HSP90B1, LIMD2, IL2RG, HLA-DRB5, GNAS, C1S, C1R, ACTR3, ACTR2, TMEM123, EIF1, GAPDH, GMFG, VAMP8, GIMAP4, CORO1A, YWHAZ, IGHV3-7, SNX3, RPL27A,
HLA-DPB1, CNN2, RPL13A, HEXIM1, MSN, ALYREF, RBM3, EIF4G2, RPL38, RPL39, RPL36, RPL34, RPL35, RPL32, ATF4, RPL23A, TSC22D3, CXCL9, SCAF8, PNISR, POLD1, C1QC, C1QA, CSK, SELL,
SERPING1, FCMR, HSP90AA1, HSPA9, HSPA8, HNRNPDL, RPS4X, VASP, RPS27A, CST3, GSTK1, SERBP1, ELOB, WIPF1, PPM1G, PPP1CC, ARPC3, ARPC2, ARPC5, ARHGAP15, DDX17, SFPQ, SLC25A5, RPS7, SF3B1,
SRGN, STMN1, ACTA2, PDS5B, CXCL13, C1GALT1, FKBP5, TYROBP, LAT, GPX4, RPL10A, GTF2I, RPL23, ALDOA, RPS5, RPS3, RPS2, RPS9, RPS8, RPSA, RPL29, RPL28, RPL24, RPL27, RPL26,
STAT1, PABPC1, HINT1, PTPRC, EIF4A1, EIF4A2, IRF8, PARK7, VIM, CSDE1, ARF1, CD48, ARGLU1, FYN, ARHGAP4, RPS18, RPS19, EEF2, IFITM2, TENT4A, COX7C, GNAI2, RPS13, RPS12, RPS10,
RPS17, RPS16, RPS15, RPS14, CD79B, CD79A, RPL19, SAT1, PLEKHA7, GZMB, SF3A1, C12orf57, FAU, HNRNPA2B1, PCBP2, PCBP1, LSP1, PSME1, RPL18, RPL13, TMSB4XP8, HSP90AB1, PTP4A2, RPS26P6, CXCL12,
HLA-DRA, MIR1244-1, CDK9, RPL14, RPL15, RPL17, RPL10, TAGLN2, COX6C, PGK1, HNRNPK, HNRNPM, HNRNPC, HNRNPD, HNRNPF, CD52, CD53, SH3BGRL, DNMT1, OAZ1, APOC1, SSR4, SSR2, HCLS1, RPS26,
RPS24, RPS25, RPS23, RPS20, RPS21, RPS28, RPS29, TMBIM6, WDR1, EEF1D, RPL8, HNRNPU, IRAG2, UBL5, HDAC2, ZC3H18, PSAP, IGFBP7, TXNIP, SRRM2, H3-3A, FDCSP, S100A11, FTH1, RACK1,
RPL9, RPL6, RPL4, RPL5, RPL3, RPL7, IGHG1, ITM2B, EDF1, NOP53, CXCR4, ATP5F1A, CCL19, CALM2, FTL, BACC1, GDI2, SNRPD2, LGMN, TUBA1C, TUBA1B, CALR, TLE5, CD247, RGS1,
CCNA2, RPL18A, RPL17P9, CALM1, RPL36AL, TAGLN, NPC2, FCER1G, BTG1, PSMB4, PSMB1, SELENOF, ENO1, MCL1, IFI30, TRBC1, RPSA2, PPIB, PPIA, RAN, HNRNPL, GOLGB1, UBTF, DYNLL1, DENND1C,
RPL37A, FOS, YWHAB, CNBP, NUDC, TRBC2, UBA52, CTSH, CTSB, CTSC, CTSD, CTSZ, CTSS, GLUL, LYZ, RPL7A, MS4A1, H3-4, CCNI, CAPZB, TOMM6, RPL31, TOMM7, RPL37, HMGB2,
RNASE1, HMGB1, DGKA, GPNMB, BTF3, EIF3D, CD81, LONP1, PFN1, RBM39, BIN2, COTL1, UQCRH, UQCRB, EIF3H, EIF3K, EIF3L, CD3E, EEF1B2, SPARC, CIRBP, DBI, PRDX1, CD38, PTPN6,
CD37, CD22, HNRNPH1, IL32, RNASEK, EIF3M, EIF3E, RBFOX2, IGHA1, MS4A6A, RHOA, RPL35A, FXYD5, CD3D, LMNA, SLC40A1, CMTM2, CYBA, KARS1, TMSB10, TRIM28, TRIM22, MYL12B, MYL12A, NAP1L1,
GRN, RAC2, H2AZ1, APOE, JCHAIN, LGALS9, ACADVL, MRPS22, ATP5ME, ATP5PO, ME2, ATP5F1B, PTGDS, GABARAP, DDX5, HLA-C, ATP5MF, MYL6, SF1, ETS1, GSTP1, WARS1, UBC, UBB, PKM,
SKP1, SPN, IFI16, DAZAP2, ATP5MC2, ERP29, SLC25A6, YPEL5, SERPINF1, DUSP1, RGS2, S100A8, SH3KBP1, SPCS1, C1orf35, HLA-DMB, HLA-DRB4, TSPAN13, UGCG, YBX1, HLA-DMA, COX6A1, GGACT, S100A10, CYB561A3,
IER2, JUND, SNX22, IRF7, ALOX5AP, ITM2C, LILRA4, ATP5F1E, CLIC1, H3-5, H3-3B, BMP6, SEC61B, DAB1, NCOA4, HSPA5, ZFP36, DDAH2, PLAC8, RNASET2, CHCHD2P9, HERPUD1, EIF3F, NFKBIA, MYD88,
HLA-DQA2, TGFBI, ATP5PB, TRIR, ANP32B, TMA7
